# myosin II complex

Organism: Danio rerio
Source: Gene Ontology annotations
Aspect: cellular component
Evidence codes: IBA biological aspect of ancestor; IEA electronic annotation

A myosin complex containing two class II myosin heavy chains, two myosin essential light chains and two myosin regulatory light chains. Also known as classical myosin or conventional myosin, the myosin II class includes the major muscle myosin of vertebrate and invertebrate muscle, and is characterized by alpha-helical coiled coil tails that self assemble to form a variety of filament structures.

Genes annotated directly (3):
- myh10 (myosin, heavy chain 10, non-muscle): part of, IEA
- myh11a (myosin, heavy chain 11a, smooth muscle): part of, IBA; IEA
- myh11b (myosin, heavy chain 11b, smooth muscle): part of, IBA; IEA

Genes annotated directly: part of, IBA (14):
cmlc1, myh7, myh7ba, myh7bb, myh7l, myh9a, myha, myhb, myhz1.1, myhz1.1l, myhz1.2, myhz1.3, myl1, zgc:153867

Identifier: GO:0016460
Parent terms: is a myosin complex
